# aminergic neurotransmitter loading into synaptic vesicle

Organism: Canis lupus familiaris
Source: Gene Ontology annotations
Aspect: biological process
Evidence codes: IBA biological aspect of ancestor; IEA electronic annotation

The active transport of aminergic neurotransmitters into a synaptic vesicle. This import is fuelled by an electrochemical gradient across the vesicle membrane, established by the action proton pumps.

Genes annotated directly (2):
- SLC18A1 (solute carrier family 18 member A1): involved in, IBA; IEA
- SLC18A2 (solute carrier family 18 member A2): involved in, IBA; IEA

Identifier: GO:0015842
Parent terms: is a amine transport; is a neurotransmitter loading into synaptic vesicle
